# Stroke

Organism: Homo sapiens
Source: Harmonizome dataset HuGE Navigator Gene-Phenotype Associations
Set type: phenotype
Association: gene-phenotype associations by automated GWAS curation
Measurement: genetic association by text-mining

An artery disease that is characterized by dysfunction of the blood vessels supplying the brain. (Human Disease Ontology, DOID_6713)

Genes (701):
CYP4A11, PPARD, GPX4, CIITA, SP1, CUL9, PCSK2, MCF2L, TRIB1, NFKBIA, LTB, CYP3A4, TAF4, TP53, ANGPTL3, RIPK1, MYH9, GRM8, UGT1A1, RAB6C, FADS1, PROCR, KL, PLCB2, F8,
APOA4, MEGF11, XBP1, IMPA2, IL13, CCL5, TYMS, TGFBR3, CMA1, CYP4F2, TCN2, HIF1A, OR2A25, AGTR2, AGTR1, ASTN2, F2RL3, CCR2, MYOM3, COL6A3, RUVBL2, LAMA3, PECAM1, TMPRSS11B, CSF2,
ACOT7, SPP1, TAF3, TAS2R50, MLXIPL, ARHGEF10, IRAK4, F2R, IRF5, SLC39A7, REL, TPH2, COL4A1, FOXF1, MYO7B, AHCY, KALRN, GNAS, ACVR1, SERPINB8, IVD, IL4R, GP1BA, WDR37, ITM2C,
TOX, PPARG, ROR2, GP9, MLF1, CXCL2, FAM13A, GCH1, IKBKE, JPH3, CD40, PPP1R12B, ADIPOQ, KLF2, CYP2J2, WNK2, TLR1, DDAH1, SH2B3, ERCC2, GPR135, ACE2, TNFSF14, NCF1, GALNT2,
MGP, SEMA3F, TGFB1, IL1R1, OSGIN1, AHSG, IGF1R, SPTBN4, CCL11, ZSWIM2, PLCB3, KRT74, BOLL, G6PD, ALOX5AP, SOD1, CXCL8, NADSYN1, AXL, PEMT, F12, MMP12, TLR9, GOLGB1, CDC123,
ECE1, CP, UGGT2, ZFHX3, NT5C2, PGLYRP2, EDN1, RABGAP1L, VKORC1, TIRAP, HBB, COX5B, NQO1, IL18, ACYP2, PRKG1, SMAD3, NTNG1, ABO, SIRT6, BHMT, GGCX, PIGQ, ADRA2C, CYP1A1,
ADD1, IL1RN, IKBKB, SDK1, MS4A2, ADAMTS1, SLIT2, CDH13, SLC19A1, P2RY12, CYP3A5, AGER, USP37, SELL, POLB, ALOX15, SERPINA9, ZC3H3, DCC, SPTBN5, NFKB2, CDH4, RELA, ITGAE, LDLR,
CYP2C9, LY6G5B, ANXA2, HNF4A, PLG, BDNF, CFH, IFNG, TF, LPL, GNB3, TCF7L2, BHMT2, CELSR1, GPR160, MASP2, MTTP, SERPINE1, FGFR4, EMC8, APEX1, TFF1, PRKCD, CCT2, PSMA6,
OLR1, CARD8, SELPLG, GAS6, PTGS1, VAMP8, HRES1, HTR2A, KIF5A, TRPM7, KRT5, CILP2, F5, GJA4, APCS, PITX2, MAT1A, MMP9, PCSK9, PROS1, ROCK1, FES, TGFBR2, C5, CYBRD1,
CHRNB4, ZNF132, VCAM1, KIR2DL2, ABCC6, ENG, COL3A1, ADRA2A, IRS1, SELE, REN, CETP, NOS1, GC, MIR499A, TLR2, ALOX12B, SIRT1, SAA2, CYBA, GOSR2, F7, GCKR, TCN1, GSTM1,
TRDMT1, KIR2DL1, VTI1A, HFE, TBCD, SERPINC1, WNT3, BDKRB2, RNLS, BCAN, JAZF1, ITGB1, PLAUR, P2RX6, MBL2, CDKN2B, VOPP1, DNAJC6, SS18L1, ADRB2, LGR5, ROPN1, EPHX2, IL16, CTH,
CD28, SPATA13, EIF2AK1, ADAMTSL5, LIPC, HLA-B, PACS2, NPPA, ROS1, LPAL2, PLAU, TEK, COLEC11, WNK1, AP3B1, NGB, HLA-A, MCC, GLA, CDKN2A, UBR3, SERPINA5, MPO, ANGPT1, FMO4,
APLNR, APOA5, FCGR2A, TMEM39A, DEFB4A, HABP2, LPA, IL10, AP3D1, TNF, ITGA2, FGL2, SELP, SAA1, NNMT, ACAT1, CXCL12, SORCS2, IGF1, F13A1, FGG, NCOR2, MT-TL1, NPPB, MIR196A2,
XYLB, GSTP1, HMGCR, ABCB1, ATF3, VEGFA, SLC26A8, MERTK, UCP2, STRN, NOS2, PTPRN2, PLA2G3, HSPA1L, OGDHL, OGG1, WDR31, SIX5, CST2, ZNG1A, IL1A, NFKBIB, TLR4, PTGS2, GAS7,
MC4R, CLCN6, ICAM4, DDAH2, MARCHF10, GP6, STX2, CYP2C8, LTC4S, SCARB1, CCL2, VNN1, MMUT, LTBP2, IGFBP3, IRAK1, NFKB1, GATA4, ADRA2B, PON2, ESR2, ADAMTS12, LRP5, FSTL4, PXDN,
NUP210, ADCY9, CD40LG, SULT1E1, IL6R, FUT7, THBD, COG2, CXCL1, F2RL1, TYRO3, TNFRSF1B, BRAP, GSTT1, APOE, TCF7, CPB2, LIMK1, ARVCF, FCRLB, F2, MAPKAP1, CELSR2, KIF6, FGB,
GPX3, CCR3, NDST1, ITGA2B, CYP11B2, PNPT1, HBA1, FMO3, GPATCH8, FABP1, SLC17A3, PLAT, IL12B, SCNN1A, GUCY1B1, ATP10A, ERGIC1, SNX19, CRP, TCF25, MON1B, TTC7B, CDKN2B-AS1, CHUK, LGALS2,
TP73, CBS, CTBP1, MIR146A, NR3C1, F11, LOX, ADAMTS13, TMCO6, SEPTIN9, KCNK17, SOD2, JUN, GCLC, ADRB1, EGR1, EIF2AK2, NCEH1, TMEM245, VWF, HSPB2, TNFAIP3, AGT, EDNRB, ADAMTS17,
HLA-DRB1, UBE2R2, CRYBG1, CD36, C1orf167, HLA-C, EDN3, RETN, ACSS1, TLR10, SERPINA3, CYP17A1, IL9, PARP1, KCNJ11, LGALS14, SPIDR, PANX2, IL21R, PITRM1, SMARCA4, CPLX2, FTO, SGK1, USP20,
METTL18, ANGPT2, XRCC1, KIR2DL3, MTHFD1, DEFB1, TLR6, HDAC9, GH1, PSMA4, IL6, DOCK1, CHRNA3, POLR1D, PALLD, PSMB4, ALDH1L1, CAT, ADH1B, CYP2B6, ITPK1, HSPA1A, ENPP1, ALOX12, STAT3,
MMP3, TSPAN9, CHI3L1, AKAP12, ZNF607, MMP2, PRRC2A, HNF1A, ZNF79, KLC1, COMT, FAIM2, GUCY1A1, PROC, SBF1, A2M, IL33, SGIP1, TRAF6, LRPAP1, CAMTA1, AQP10, IFNE, ABCA1, LLGL2,
DBH, USF1, SHMT1, TAFA4, AR, SPTB, STXBP5, PON3, NPR3, LOXL1, NINJ2, F2RL2, CDH15, TSPAN8, NOD1, VDR, COL1A2, NOS3, IL6ST, DIDO1, TLR3, IL38, HLA-DQB1, F10, PYGB,
KDR, PML, MKI67, ITGB3, SUN1, ALDH2, PIGG, RASIP1, VTN, ZFP30, NVL, NFKBIE, ATL1, VIPR2, TRAPPC9, CARD14, COL13A1, ERCC5, PIAS3, IL1B, RGS12, TBXAS1, F3, NOTCH3, FURIN,
TNFRSF11B, CDYL2, MYH15, SOCS3, CYP1A2, UHRF1, TOLLIP, ITGB6, TBL3, GDF15, PPARA, IL5RA, FABP2, MEF2D, LTA4H, TRAF2, IL36RN, ADAMTS2, FOLH1, TNFSF4, ABCC1, CHRNA5, KIR2DS1, CLEC16A, HPS1,
ICAM1, APOC3, PARP12, FLG, PRKCH, PDGFD, IQGAP2, MIF, PAPPA, TFPI, NKX2-1, PRKCQ, ROCK2, ABCG2, PHACTR1, TERT, CPS1, MMP1, MAOA, CD14, FMO2, BIN1, PNLDC1, S1PR1, MTRR,
HSPA1B, SLC22A3, CYP2C19, UCP1, HMOX1, PLIN1, GHR, APOB, TNFRSF1A, SREBF2, LTA, CX3CL1, NLGN1, PROZ, GPX1, DIP2C, HSPA2, SREBF1, CNNM2, KCNIP4, HTR2C, CALM1, ZNF618, ALOX5, CCDC86,
LARGE2, SCGB1A1, ADRB3, SIRT3, CTLA4, RPLP0P4, PON1, SLC6A4, PDE4D, IFNL3, LTB4R, CXCL16, HEATR5B, HP, ITGB2, COL23A1, MTHFR, CAMK1D, SELENOS, PTGIS, MGAT5, MTR, LZTR1, ENOSF1, PTGES,
ACE, KLF14, NPY, C3, JAK2, MCCC2, ESR1, CCR5, EPO, FCAR, EDNRA, OR13G1, SOAT1, WDR55, IL4, TGFBR1, ADM, FMO1, KCNN3, FGA, SERPINI1, HSPA5, F13B, MCM10, SLC7A8,
DMXL2
